Organism: Homo sapiens
Source: Enrichr library BioPlex 2017
Set type: proteins that physically interact with the named protein or belong to its complex
Resource: http://bioplex.hms.harvard.edu/

Genes (21):
- MBIP (MAP3K12 binding inhibitory protein 1)
- SKA3 (spindle and kinetochore associated complex subunit 3)
- PPP1CA (protein phosphatase 1 catalytic subunit alpha)
- SETDB1 (SET domain bifurcated histone lysine methyltransferase 1)
- IQCN (IQ motif containing N)
- ZNRD2 (zinc ribbon domain containing 2)
- PPP1CC (protein phosphatase 1 catalytic subunit gamma)
- SRGAP3 (SLIT-ROBO Rho GTPase activating protein 3)
- CRYAB (crystallin alpha B)
- KDM4B (lysine demethylase 4B)
- EYA2 (EYA transcriptional coactivator and phosphatase 2)
- SCRN1 (secernin 1)
- CD4 (CD4 molecule)
- GGPS1 (geranylgeranyl diphosphate synthase 1)
- P4HA2 (prolyl 4-hydroxylase subunit alpha 2)
- CCDC136 (coiled-coil domain containing 136)
- SUSD4 (sushi domain containing 4)
- EGFL6 (EGF like domain multiple 6)
- DNAAF8 (dynein axonemal assembly factor 8)
- PSG9 (pregnancy specific beta-1-glycoprotein 9)
- LDLRAP1 (low density lipoprotein receptor adaptor protein 1)

Gene list: CCDC85C
